GCM1
Homo sapiens, miEAA, NPInter mature

microRNAs (11):
hsa-miR-106a-3p, hsa-miR-1226-3p, hsa-miR-1275, hsa-miR-130a-3p, hsa-miR-136-3p, hsa-miR-299-3p, hsa-miR-338-3p, hsa-miR-450b-3p, hsa-miR-579-3p, hsa-miR-625-3p, hsa-miR-934
